# acylphosphatase activity

Organism: Sus scrofa
Source: Gene Ontology annotations
Aspect: molecular function
Evidence codes: IBA biological aspect of ancestor; IEA electronic annotation; ISS sequence or structural similarity

Catalysis of the reaction: an acyl phosphate + H2O = a carboxylate + phosphate.

Genes annotated directly (2):
- ACYP1 (acylphosphatase 1): enables, IEA; IBA
- ACYP2 (acylphosphatase 2): enables, IEA; ISS; IBA

Identifier: GO:0003998
Parent terms: is a pyrophosphatase activity
